# Premature development of the breasts

Organism: Homo sapiens
Source: DisGeNET, all sources
Class: Finding

Score 0.1 to 0.3 (7):
CREBBP, EP300, MMP2, MMP14, KDM6A, MKRN3, KMT2D

UMLS: C0425772
